KDM4C (lysine demethylase 4C) (part 1 of 3)
Homo sapiens, TFLink, small- and large-scale evidence

Targets (10347):
PACSIN3 APC2 CANX HSPA4 ABCB7 COPG1 KCNC4 TMEM25 SON FIGN PBX1 CTBP2 CACUL1 CNOT6 DDB2 GDF5 FIBP COMMD5 TXNL4B MSH6 SMYD3 EFNA1 KATNIP DGKZ TRAM2
DUSP28 FLVCR2 HAT1 DICER1 PTCD1 LUC7L3 BACH1 PCCA SAMTOR RESF1 ZBTB18 LSM7 PRIM1 PRPF38B ACTN3 RBM3 LGMN RRP7A ARHGEF40 ANKEF1 MGRN1 PPIH KIAA0513 JTB MIS12
ZNF200 PRRC2A CERS2 RPRD1B BCLAF1 SFMBT1 ZBTB7A KLC1 FOXO6 DNAJA3 EEF2 JMJD6 CD2AP SENP8 SCNN1A CCDC92 SART1 SEZ6L2 AFDN GCLM PEX26 KIF9 GIPC2 DECR1 CSTF2T
MTMR1 IRAK2 MED1 SRPRB ZWINT MSX2 MAD1L1 POGZ FBXL6 NRBP1 NTSR2 TTK MIPEP TSC2 TLCD1 GUCD1 LRRC14 MAVS IFT122 GSTZ1 MZF1 IKZF4 TMEM79 THAP11 CCNDBP1
HRH3 HERC4 GALT ZNF584 ADCY6 SKIDA1 INPP5F RELA LBR SLC43A2 KIF5B RBM38 NT5C DPP8 PIDD1 NELFB SVIL PDHB MLIP SURF2 PIBF1 MFN1 KLF7 ISYNA1 TTLL11
RCAN3 EAPP LTBP1 ZBED3 USP49 MED15 PNCK GGN SDHC H2AC6 VPS50 UROS UBE2E2 DCUN1D4 TPMT TTC7A GTPBP6 AP2M1 FGF11 NAALADL2 UBA2 RIMS1 NIN RNF213 TBX20
EMP2 CANT1 ABHD13 MGLL YAP1 EXO1 ODAD3 RBBP6 HNRNPK REL LRRC49 RBCK1 VPS37D ALOX12B LIPT2 RBL1 CPNE2 SRSF12 NUSAP1 CASP7 SYNGR2 LPIN2 FNTA PPAN LIMK2
ZNF224 ZNF18 BAD PSD3 PNP ORMDL3 BTG4 MON2 IL4R WFDC12 KCNT1 ZFP28 G3BP1 KAZALD1 SERPINE2 CKAP2L TENT4B DCAF17 DDX54 PKN1 MRPS24 YTHDC2 PCGF5 EXOSC8 CMC2
DSG2 RAB12 NCOA1 DROSHA LGALS8 SLC35B4 SMPD4 DENND6B GRK6 DCUN1D2 BBIP1 RABGGTA ZWILCH HNRNPA2B1 PSMD4 RPS3 USP40 SYNRG TCFL5 FAM3A COX17 SCAMP1 RAI14 AP4E1 SMARCB1
SIAE ZSWIM4 NOLC1 MCM5 RBM25 FOXD1 ELMOD3 AUTS2 DDIT4 ZFX HEMK1 RAB5IF RBM14 FRA10AC1 ACACA URM1 SERPINI1 RAB4B CHCHD2 RP9 GABARAP POFUT2 MYO15A ZBTB4 ZCWPW1
HMGCS1 CLASP1 OTUD1 TMCO6 APOO SSR2 MRPL49 GAN PDE4A MAPRE3 NCKAP5L C1QTNF2 SPC25 DGKH INPP5E CCNE2 CD19 RALGAPA1 SRSF2 UNC5B VPS45 ADK DHRS4L2 MRI1 TOLLIP
PLCXD2 MCRS1 SELENOM TMEM268 IDI1 ZNF556 RCBTB2 CLNS1A BRDT ZNF619 NHLRC2 DAND5 UBE2J2 PUS3 BRPF1 CLPB NAA15 TYW1 ILF3 TMEM200A NDUFS7 THOP1 TSSC4 C18orf21 SV2C
XAB2 RNF40 ABCG4 MSRB3 NDC80 PEDS1-UBE2V1 SESN1 AGMAT OTUB1 TAF7 PTGS2 ACP1 COG6 ING3 TSC22D3 MALL SETX ADI1 CPVL RNF26 MOGS DNAJC3 MACO1 PARPBP ANXA4
CIMIP5 COLGALT1 PDP1 SLC17A3 ALKBH3 SUN2 TMEM236 MON1A SRP19 METTL4 CPD SCRN2 NXF1 NGRN TRAPPC10 TMEM235 DSCC1 TMEM120A EMD CASC3 VPS16 TMEM39B ARHGAP39 ROM1 MYL5
SEPTIN11 SPINT1 PCMT1 FAM47E YTHDC1 TMA7 EIF4A3 UQCRQ TACO1 IL12A UNC13B VEGFA GATAD1 ATG3 ZBED4 GOT2 COX8A EXOC8 POLD4 NATD1 TMEM53 PTOV1 DPF1 NKAIN4 FHIP2B
C2orf68 CHRAC1 RPS6KC1 RDH11 LINC03042 MIB2 ZNF497 CDC7 RMND1 MTMR10 TRIM66 CPNE1 ATOSA DHX29 RNF170 C1orf210 PTDSS2 GALNT4 CMTM8 AUP1 TXNIP FHDC1 IDH2 ABHD16A SLC30A6
ADAT3 PGBD4 ZBTB5 POLI SLX4 KIAA1217 MEGF9 ZNF470 METTL6 DUS4L YEATS2 MANEA MIR1915HG STAU2 GPCPD1 C2CD4C FAM3B CD8A HPCAL1 C21orf91 STRAP UNC5C CCDC157 CYP24A1 RAB5A
ACYP1 MAP3K21 C16orf46 LCA5L CAPN13 SELENOO RNF180 SPECC1L WDR53 MRE11 MANBA HELB HAUS4 C5orf63 TMED2 MCM2 VEZT PRPF8 PDZD9 SRCAP ABHD3 GTF2E2 AURKA ING1 INTS11
RELCH ADGRB2 OVCH1 CLDN16 PGP ADAP2 ELOB TRPV6 AIF1L GPHRA MTRNR2L8 NPC1 TSEN15 SPATA7 C6orf120 ZNF7 TSPAN5 MAP2K3 CEP57L1 RAMAC CAMKMT ACTR10 FOXO3 SCYL1 DHRS4
HSPH1 CEMIP2 NOD1 HJV DYNC1LI1 ZNF283 CIP2A CLDN1 RGP1 CFAP298-TCP10L MIDEAS TSLIG3B TPGS2 DUOXA1 ARHGAP21 RECQL NEK9 HEG1 ZNF621 DEDD ZC3H12A GARS1 RAB31 TMEM178B SKA3
SMAD2 MAPRE2 ZCRB1 EXTL2 COX6A1 L3MBTL2 SCLT1 NIF3L1 SPACA9 CHP1 PRKAA1 RPL18 MCTP1 RPL36A-HNRNPH2 PSPH VIPR1 MEAF6 DMRTC2 RARS2 ZFR TGIF2-RAB5IF PRICKLE4 SEC23IP AGO4 VDAC2
OAF SNAPC5 GEM NALCN PAXX FZD6 WASHC2A INPP5A XRN1 TMEM117 SLC4A11 ERGIC1 PPP1R3C SYT1 PLXDC2 TMEM65 CHMP1A WASF2 HSPB6 AMIGO2 TM2D3 CLTA C1GALT1C1 ZNF234 TSPAN33
SEMA4D UGCG CFAP53 EML2 PRSS38 COMMD4 LYSMD4 RELL2 LRRC63 RNFT1 CHD4 CSNK1E SMG1 KIF18B SRRM3 GTPBP4 SLC2A12 RBM33 TMCO1 ILRUN TNKS2 OMA1 ATP13A4 STK10 ARRDC4
RNF152 SLC16A13 POLD3 ZIC2 PIGM GRPEL2 PROSER1 PDLIM5 RHOF ZNF768 ENDOV JAK3 DDHD1 CDKN2C MPHOSPH8 CBFB SARAF KLHL17 HERPUD1 MSANTD2 DYNLT2B AP1B1 C7orf57 CHFR NOP10
RIF1 CD24 LRRC24 NARF EIF2B2 CYLD SPART USE1 TM7SF3 ZBED8L FAM171A2 NFE2L3 USP35 WDR55 ADAMTSL4 ZNF281 LSS MRPL54 OTULINL MZT2A SIRT3 STYX AK8 EIF5B HOXD12
UBL5 PET100 NHSL1 CCDC121 SELENOS PINK1 C17orf67 PRELID3A CHST12 PEX7 WDR5 GCN1 MAML1 ATP5MG MTPAP PTGES3L PEX12 RBMS1 ZFP62 ATP2B4 TRMT10B NRP2 PDGFC RBM39 THBS4
WDR70 MCPH1 NANP RHBDF1 PLAUR CEACAM5 ARHGAP17 CKB MYD88 NKRF FKBP10 FOSL2 TBC1D10B ZC3H18 C2CD2 FUBP1 ADD3 IQCC CD300LD BLMH TMEM243 RPL8 ZNF326 DIS3 RPS19BP1
FSTL3 RMP64 FOS TMEM44 SAMD9 ERP44 SS18L2 DNAAF19 TRAPPC4 ESRP2 AAR2 SLC35A4 NDUFA11 RPRD2 KLHL8 PGRMC1 RHPN1 ZBTB34 SDHAF1 CTDSP1 PLXDC1 IGBP1 PPIL2 NRBP2 ECHDC1
SDHD WWP2 TMEM256-PLSCR3 NIPSNAP2 POFUT4 CRTC3 SCGB2B2 BTD MTRNR2L1 CNOT10 ZNF513 SULT6B1 MBLAC2 DPH1 STAG1 COX6B1 DLAT KYAT1 CCDC57 NAGPA CYC1 ARPP19 RB1 GNAQ TGS1
HP1BP3 DNAJC25-GNG10 DDX10 TSLIG3C GTF2H4 HSD11B1L NENF RRAGC MED26 PTGR3 CHD2 PPARA TBC1D9 MAP7D1 PPP2R3A RTN2 HACD2 ANGPTL2 GCNT1 TSEN54 KLRG1 RANBP6 GUCY2C SPAG17 ANKRD11
TOM1L2 RXYLT1 PROC PLOD1 MN1 OSBP2 PPIF FBXL2 INPP4A ZNF207 HRAS ANGEL1 FNDC3A GABARAPL1 VAV2 DHX33 DNAJC6 PANK1 LINS1 SIX5 EMC6 BMI1 ADAM17 TPCN1 BICDL1
GPC2 P4HB SPATA13 RPS20 CYBRD1 LOC645967 UFD1 MED29 NOP2 CHST3 U2AF1L4 ZNF473 LARS2 TAF4B SGMS1 ATP1A3 C11orf71 TRIM65 FAM184B RNF115 RCN1 KPNA6 KRT8 RHBDD1 MT2A
PPM1E DLL4 PCGF6 WDR93 MYBL2 CLN3 THSD1 TUFT1 SGPL1 NEBL ZNF146 FAAP20 SHROOM1 RFXANK EXOC1 CLXN CREM RABEP1 STAT5B LCE3A PUDP FTO CEP43 SPOPL RAB4A
MAP3K12 EDIL3 EPSTI1 SSB IFITM1 CCAR2 ELOVL5 ARID2 AFG2B GIT2 TRAF3 CAGE1 GTF2E1 GPR137C SMYD2 AGPS POLR1D LDAH ZNF562 SLC29A2 LTAP1 SHPK SDE2 RPS26 DRC8
MED13 SNX11 ZBTB32 ANTXRL BEND7 LYPD6B FAM50B CREG1 GPI PCIF1 NOCT ALDH1L1 ADAM11 RBM5 FOLH1 MBOAT2 TNFRSF21 ANTKMT PTPRG EIF4G2 SNAPC3 GNG12 HAUS2 GAS6 MEX3B
ALKBH1 ZNF714 PLK1 PER2 LDLR FAM161B SNRPD3 PRKCG SOX12 LRP8 MRPL2 SAMD8 STAMBP CDK19 SDCBP RAB3IP FAM131B NEK1 CZIB DESI1 BMP7 PPP1R3F ZC3H10 PLCB4 KCNMB4
SKAP2 DENND1B ELP6 PWP1 PRSS41 ZNF92 HNRNPH1 HSDL1 SFXN3 TERF1 SLC9B2 TOMM20L MCUB RNF135 THAP6 SEPSECS PLS3 NCOA5 CRPPA PSIP1 TBC1D15 LPAR3 DDI2 FBXO11 NIBAN1
NMNAT1 WNT5B FAM168A ESAM TNRC6A KIF21A TFB2M HOXC9 NCK1 DZIP1L STK31 CCDC88C CISD3 ACOX3 FAM76B CEBPZ MLXIP PTRH2 CREB3 MGME1 SYTL1 CRIM1 NXN PPP1CB SNX30
GAB2 NOC2L KANK2 APLN C1orf87 FAR1 GCFC2 ZNF189 CLASRP ZC3H6 MDH1 BIRC3 MTBP MAPK1 MNX1 SPTAN1 DNAJC30 CENPA STRN3 B3GALNT1 SEC23A CDH1 TMEM263 UBTD2 MTIF2
AK3 SYMPK CRTC2 EVPL GJC1 TPD52L2 NHSL3 ZC3H7A DMAC2L TJP3 PNPLA8 AGPAT3 BCOR ZNF195 UBE2H NME3 ZNF227 CYP2E1 TFAM NDUFB5 RBL2 ZNF19 CEACAM7 CAPRIN1 LNX1
BANP RNASEK-C17orf49 PNPT1 ARRDC3 LMO7 CRLF3 TAS1R3 OSMR PRRC2C WFIKKN1 KAT5 NTPCR PTP4A1 DNAH7 DDAH1 TNFRSF6B ITPRIPL2 RPP40 NELL1 TEPSIN PHF5A POLR1C GIGYF2 IRF4 THRAP3
SLC12A9 CRY2 CDH24 CNPY4 ATG13 AUNIP BCL2 ELK4 NR4A2 ZNF548 GGH MRPL19 REST PCBP2 IL22RA1 ACADM ALDH5A1 ZNF226 CEP41 COX11 FJX1 TFCP2 PDCD4 XRCC3 RBFOX2
UTP3 VSNL1 PGBD1 TAF12 OSR2 KAT14 WASL MED23 NRM CNTROB SFT2D3 KHK ACAD9 RUNX1 LIG1 ACAA1 AGPAT5 FAM219B POLD2 REEP4 IL17A NBAS PARD6A MYBBP1A NTNG2
NUDT21 CHAF1A METTL2B FSAF1 ANKRD37 EDC4 HNRNPUL2-BSCL2 TRIM4 SOCS7 LRRC58 ELP2 ANKRD12 FAIM2 FRZB SBDS ARL4A MTMR14 TMEM256 TRIO CDK16 AIDA PRSS27 SPRTN LZTFL1 PKIB
UBA5 PLPP1 ZNF106 PBRM1 RASSF10 DNASE1 CNIH1 BCL2L11 LRRC37B SDHAF3 IGF1R DDX18 NFATC2 CYFIP2 TCEA1 SYNM CEP78 TBC1D1 AMDHD1 C19orf38 LTBR TTLL13 OSCAR RGMB ZNF169
PEX16 ARAP2 HIVEP1 DOP1B CHCHD7 ATG9A PSMG3 TUBA1C YPEL2 SPC24 SGTB CCDC167 PTGFRN EID3 PRC1 ZNF440 RABEPK POLR3E MDGA1 DUSP5 FAM228B DHCR24 HBS1L MAML3 MCAM
TMEM121 TMEM59 CDNF UBXN6 GLMP DUSP3 ORC3 CHRM4 FGFR2 GPATCH4 MYCBP WIZ DALRD3 CLIP4 MAML2 DNAJC2 GPATCH11 ZNF425 ANKRD16 MYO1E DNAAF5 TPCN2 RBM6 HMMR GCC2
MRPS7 FADS2 RAB10 GAD1 SQSTM1 MPPE1 DERL1 NRL SERF2 ACD ERLEC1 SSBP4 TMEM106B PEX6 FRS2 ERCC6 WDR20 INTS14 TBC1D4 OPN3 FAM20A KLHDC1 ZSCAN22 SLC35D2 MZB1
OGA EPB41L4B WDR54 MKS1 ITGA2B REXO2 MARS2 EMC1 PSKH1 MBD6 ZKSCAN3 G3BP2 TEC TRAF7 SP1 C21orf58 ZBTB26 AP3B1 HK2 RAB6A FBXO39 LIN37 MT1M MRPL13 CBX7
SYT10 CCDC191 KCNK6 TMEM185A QDPR ZNHIT6 FAM111B TMEM45A KLHL36 ATP6V0E1 TMEM63A EXOC3 BORCS7-ASMT MKRN3 BLTP2 SASS6 CDC45 UBA52 NPL PDCD7 TULP4 POLN DGCR6L MT1E COMMD2
BRD10 CHMP5 MAPK7 TOGARAM1 C18orf32 LYST COX19 PHYKPL ANK3 SP2 ALG11 ZNF687 MYZAP SLC38A7 POMGNT1 HAUS5 FNDC3B RBM12B UPK3BL1 AIMP2 CLK1 TRIP4 GTSE1 TMEM33 FAM151B
EFNB2 AGAP1 TAF11 ZNF79 RTCB RFC1 RNF139 HSPA6 RHOBTB2 CHN2 GEMIN6 PPEF1 ADCK2 IDH3A AK5 DDX5 PREX1 PRKCQ BAX WDCP PDE8A LHX4 COA4 RPUSD2 ARPC2
PCOLCE LRRC46 CIAO3 ZFYVE19 CELF6 KCNK13 CAP1 NPR1 RPL4 CLU SLC24A1 C11orf24 CFAP410 CENPO COX14 TTC21A SH3TC1 ZNF684 ENGASE PHF21B NDUFS8 SUDS3 TIGD5 NDUFAF2 LAPTM4A
LAMTOR5 RFX5 GJA3 HLA-F MRPS21 TBC1D10A MECOM PLEKHA7 CDH3 RHBDL1 TLCD4-RWDD3 COXFA4L3 MYADM ASB7 DENND2C ARHGEF9 PPP1R7 ZNF256 ATG4B CBLC RNF212 CDR2 OPTN NXPH3 ZNF649
H2BC12 CTDSPL2 FH MLST8 PRDM1 SPATA17 DCP2 RBMX2 BTBD10 TMEM245 BBS1 VPS53 JAG1 UBAP2L ZNF564 NUCLEOLIN SULT1A1 SLC4A3 KCNK1 GAA DYNC2LI1 PGAM1 GLS ANAPC13 PUM2
DHX8 ZNF324B PPP1CC DLX3 RBMXL2 CSGALNACT2 NOP56 SOWAHC TIPE1 CTCF MAP3K5 LAS1L IFT57 PPP3R2 FMNL1 BCL2L13 APEX2 SMIM15 PTS TDRD7 IFTAP SOCS6 EIF3M NCAPD3 LRRC8A
TBCD NUDT16L1 CYCS ST6GAL1 COPS7B CPSF6 NFKBID SLC17A5 NIPAL2 AGO2 MAN1A2 PSMC6 SGSH AHSA2P ZBTB20 SAMD15 DISP3 CYTH3 COL4A5 GTF2B TMEM200B CLIP2 CLPSL2 FBXO33 EMC2
P3H4 CC2D2B SCIMP HAVCR2 CEP95 KLHL3 HNRNPF PIGC ZAR1 HELZ2 NDUFAF5 RPL15 NPDC1 REX1BD DCUN1D3 CCR3 SLC38A12 NUF2 TTC32 KCND2 TLE2 FAM81A LY6K ADAMTS7 LACTB
FASTK ZDHHC6 IQCH WDR3 FMC1 PRPF40A TMEM87A AKAP8 ATL1 ALOX12 CNOT4 RAPH1 ACTR3 EGR3 LIMD1 SCYL2 PSD4 FAM120A ITPRID1 DENR EPN3 CS ZZEF1 ZNF438 TDP2
LITAF RRM1 TUT4 ERC1 NCSTN GNG5 CAPN1 TMEM165 EFHC1 CLN5 RFNG SNX19 SAMD4A SNX14 YTHDF3 PPP5D1P NALF1 NBPF3 DORIP1 CYREN MTHFD2L CNDP2 ESD MEA1 CCDC110
GSS TMEM198 EEA1 IL27RA LTBP3 SSU72 ANO6 SNTA1 USP15 DNAI7 TREX1 FAM181B SUGT1 B4GALT5 UMOD KMT2E RASL11A EIF2B5 ZFAND6 TMEM11 SREK1IP1 CCT4 RPL27 ZDBF2 GAREM2
NAA16 CNKSR3 COXFA4 UQCRH ATRX TXLNA FGFR1OP2 NAV2 FSCN1 ORAI3 OXA1L TMEM9 TRAPPC12 MAN2B1 DUSP10 THOC1 TXNL1 TCTN2 KLF13 ZEB1 SAMD3 CARINH AP2B1 ALG13 CHCT1
PRSS45P ME1 TUT7 KAT2A TJP1 ETFA HDDC3 TSPAN9 ARMC10 ATXN7L2 SURF6 AZIN1 DHPS GTF3C5 FUCA1 TMEM38A TSTD1 TIMM9 THRSP ATP6AP1L TESK1 RFC5 CDC20 ASAH2B RUSC2
CCPG1 KLC2 MSL3 ARNT2 ZNF391 KLHL22 E4F1 SETD6 UTP6 ZNF174 ARL5A TMC6 PANX1 OGG1 RC3H2 PIGY SCMH1 PPP1R12A PEX3 ETAA1 ECSCR PGBD3 ANKMY1 NCDN TWSG1
ARF3 EBI3 ZNF800 MAPKAPK2 PACRG PTGES ZNF551 SSH3 ATAD5 PLXND1 CIZ1 ZSCAN25 TRAP1 SNX33 GLT8D2 PRKX AFG3L2 DUSP7 SIN3A NFAT5 PIAS4 HYCC2 NOSIP INVS CSNK1D
MSTO1 RPL10A NCAM1 MBOAT7 PIK3CA NLRC5 LYPLA2 ATOX1 NEMP1 PPP3R1 AFG2A FEZ1 DMAP1 CMTM4 PSMC5 CASP2 HBP1 ZNF594 ARPC4-TTLL3 TSSK6 PSMD12 SPRED1 SHARPIN COL4A4 GALR2
ATP6V1D ANKLE2 SRSF10 LAMB2 ATG16L2 SYAP1 CCDC186 HABP4 PLA2G12A POLDIP2 CCDC102B AKT1 ZNF496 NFATC4 MTRNR2L12 ARL2-SNX15 COX7A2L CFAP96 MEF2A TMCC3 CAPZA1 MAGEA4 ZHX2 NAP1L4 SLC39A10
CNP BSDC1 KLHL7 ZC3H12C PELP1 HOXA6 SHOC2 RBM48 NUP85 FAM228A SPIRE2 HTT FXYD5 ZNF10 GRAMD1C KDELR3 FAM180A CASTOR2 EIF4E3 USP34 INSIG2 AP2S1 FAM156A BROX SMC5
GNMT RPS6KA1 MTG1 SLC25A19 RSPH14 MKKS TIMP1 COQ6 TMEM253 PNPLA7 TAFA4 CLCN3 SLC25A43 UBE2L6 TUBB2A SQLE SCAMP3 CRYBB2 SPG11 WASHC4 ESF1 BNC1 OSGIN2 HTRA2 ARSJ
CFAP57 MMRN2 TPM2 PDIA4 DYNLRB1 LIN52 CYB5R1 SH2D3A FBXL5 SP5 MTFR2 ZNF304 RAB7A RPGRIP1L ARFGAP1 CD59 SNX3 ZKSCAN5 KDELR2 EEFSEC HMGXB4 KIAA1549 GTF2H1 CHIC2 RCBTB1
UCP1 TMBIM6 KIAA0753 PFKFB1 RPL9 OGDH ELP1 KLHL5 MRPS27 PPFIBP1 ARID3A AP1S1 BNIP2 OSBPL3 RPL11 CCN1 ERO1A GHDC TICRR MRPL50 ORC4 F8 GPRIN1 ABHD4 MFF
NSDHL COPS6 RARS1 BCKDHB FAM135A NDFIP2 EFCAB7 METTL14 C6orf132 TUBGCP5 ALDH1A1 NAA10 ATF5 UNC45B ROPN1L FKTN DNAJA2 RPL28 GSK3A NKX3-1 PITPNC1 FHL2 PLD3 HMGXB3 MEIS1
CPN2 SLX4IP ITGB4 PIGH C14orf93 PITPNB TIGD3 EXTL3 GPR146 PPP6R1 OSBPL8 RAB20 CAAP1 LAMP1 CCRL2 BTN2A2 LARP7 CNNM3 HGS C3orf85 RRAS B9D1 PDZD2 NACC2 CIBAR1
ATIC MARK3 ZNF843 ARPC4 ATF3 MRPS31 ZNF565 PARP11 RNF111 ENTPD7 TAS1R1 SOWAHA GOSR1 GLMN RSRC2 SYCP2 CCDC90B HMGA2 KIAA0040 FBXW2 COQ2 MCRIP1 ZNF576 ALG10B ELK3
HINFP LLGL1 NPEPL1 ENTPD6 ETV5 CCT6A MEIKIN TMUB1 PHF7 B2M GLA NTMT1 ZNF586 AAMDC NAGA CCER1 MTX1 VCF2 ZNF799 WDR24 ARHGEF39 ZNF354C MCM7 DVL3 INPP5K
STK24 ADCY1 SLC39A11 RAD9A PON2 DTWD2 INTS8 LIMA1 DNAI4 ZNF573 DFFB TASOR FBXO42 BAG3 FBXL13 CPEB4 LRRC57 TBXAS1 TPRKB SPR SMC2 CHCHD1 USF2 CRACD PLRG1
MDK ANAPC16 DCTD EIF3D ZNF286B FAM117B PFKFB2 MRPL24 AP3D1 SLC39A6 FBXO28 SETD2 SETMAR BTBD6 LARP4B PSMC3 ARHGEF7 ACBD7 E2F5 ZNF300 TULP3 PRKD3 LRP4 GXYLT1 CSNK1G2
CCNG1 BRAF PAPOLB SH3PXD2B RASSF3 PDZD7 SUMO2 NDUFA8 NCBP2 BRWD1 SIRT6 POU3F3 CHAMP1 CYP39A1 GNAO1 SLC25A51 GSKIP SKIC2 HSPE1-MOB4 ABITRAM GNPTG YIPF6 ELOC ARIH2OS HRK
PCLAF NFKBIB VPS9D1 TTC14 DDX28 LDLRAD3 NGLY1 TBC1D22A EXT2 ST20 NDUFA3 RASGEF1B LRRC8B KCTD2 SIVA1 DAZAP2 ZNG1E RBM27 TM9SF4 ANKS1A RAD9B C17orf58 TPO RAG1 ATXN7L3
SETBP1 NDUFC2 CLSTN2 MRPL30 TMEM123 ZDHHC12 PAQR8 PDLIM1 DNAJC14 KLF2 IQCE TYMS NUDT3 HEBP1 HTR7 LYPLAL1 CSF2RB SZRD1 RETREG2 TECPR2 NUP153 DRAM1 CREBZF COL8A1 UBA1
PTPN9 SLIRP SYPL1 PNISR TRAF6 SMARCD1 PPP2R5A PIGL RAF1 BRD1 LTBP2 CENPC NAGK TERT IQCB1 SBF1 SLC4A2 WDR87 CD226 ZNF433 KITLG SNRPF GGNBP2 MED11 COIL
PRKRA CBX2 EFNA4 PRKAG1 B4GALNT3 LMCD1 RHBDD3 UHMK1 OAZ2 DOCK7 SLC67A1 AKT2 SCML1 ORC6 EHMT2 MIMS2 HOMER2 TTLL12 TSPYL4 GALNT11 ATF6B SLC35G1 FIMP1 BNIP3L VSIR
STOX2 DLG2 NDUFB10 FXYD3 RHEBL1 IFITM3 KICS2 LIN54 C1QBP DAPL1 TOMM34 CYP4F11 DLG4 BTRC DPY19L1 DKKL1 SRRM5 SHOX2 TRAPPC11 ANKHD1-EIF4EBP3 EFNA5 DNAJB14 ZFP69B DOCK2 FLRT2
TYW5 GNPDA1 ZNF70 EXOC7 SLC38A5 ZCCHC10 SNAI2 IK DDX51 DTX4 EFNA3 MAX IKBKE JMJD7 YEATS4 HLA-A TBL1XR1 C2 NPRL2 ISCU ABCD1 DEMA1 CEP76 RGS6 EPHB2
TMEM234 MAP3K1 CERS4 PLCH2 MED30 GATA6 CCDC126 LMNTD2 CFAP68 MIA2 ARSA SLC35F6 THOC5 TMEM254 TOMM20 PLK4 DRG1 CAMSAP2 TIPRL CLK3 CDK4 SPRED2 SPATC1 ZFP36L2 RANBP3
PAK5 EOLA1 RYK SERTM1 TUBGCP3 RGS20 FAM222B PICALM ZFP90 ACIN1 PACRGL CLIP1 EPB41L1 GMPPA PPM1H CNTN4 C1orf53 DHRS11 RGL1 CENPP NHLRC3 ALDH9A1 TMEM42 CCDC77 HACE1
MCIDAS MGAT4B SHMT1 UBE2Z CTPS1 RAB5B SLC25A35 TOP1MT NT5C2 STYXL1 OPA1 PCGF1 NFKBIL1 DVL1 BDKRB2 ZNF493 EPHX1 YKT6 UNC5A GLCCI1 ZSCAN2 NUDT16 PDE11A BCAP29 EIF2S1
SORBS1 KLHL21 PPP1R26 TCF19 LGI4 FOXJ2 CTHRC1 C6orf62 SCG3 SCD HPS5 BEND5 AGTPBP1 EME1 SLC52A2 PYURF DCAF8 PARD6B COPRS SPAG16 LMBR1 SEPTIN7 ARHGEF10L RAB34 RPL23A
BZW2 TEF ERLIN2 ANXA2R DPY19L3 NLE1 TECTA LRP6 NPAS2 NAA30 FANCD2OS MESP1 KPNA2 RFWD3 CCDC12 KIF20B OR6B3 KIDINS220 GAPDH H1-10 SLC26A6 MRPL15 CDADC1 EPAS1 PIAS3
CLDN7 CHEK1 RBBP5 RBM11 BRD7 ARMC6 MCRIP2 WASHC5 PHETA2 SF3B1 UNK CABCOCO1 S1PR2 ZNF8 CDK9 FPGT ZNF414 COX7C SELENOW PTPN4 STK35 FBXO32 PREP TRAPPC9 TRA2B
B4GALT2 SRGAP3 PAICS DHRS13 ZFAND2B NME2 MAST1 MBTD1 ANKRD36B PPP1R2 RLN1 SLC25A46 GBF1 PRDM10 ATP6AP2 TRIM6-TRIM34 CD151 LRRFIP1 ABCC4 SAMD4B SPEG CRYBG2 ZNF107 COPB2 EPRS1
RGS9 KBTBD6 MARCHF3 RPS21 SMIM13 NKAPD1 PSMB7 SMS RAB3GAP1 MELTF ZSWIM7 AFTPH TP53BP1 RNASEH2C EME2 XTBD1 SNX7 PLEKHH1 RPL7 TMEM267 TEX56P RPL36 SLC50A1 IGLV3-21 COG4
SLC16A2 COPG2 SDAD1 CDK5R1 SLC2A8 LRBA SEC24C ETF1 HPSE SLX9 TENM3 PARL CFAP206 POLR2F MBD5 RPIA NDE1 AKAP9 LRP10 GPR137 IRX2 CNST DHDDS MMGT1 NAP1L1
PES1 SPRY1 TRIP6 ASAP1 NOL10 SEC13 SLMAP KLHL31 TFEB ARAP1 ECI1 TMBIM4 UCK1 DLGAP3 ENTPD2 ETFDH ZNF761 MTFR1L PBX3 MRPL43 MYB ARPC1B ABAT ISM1 PAXIP1
FBXL18 ABCA3 OSBPL9 ADAT2 GBA2 C1orf159 CFAP298 MEOX2 PLGRKT RFK KDM8 EIF3G PJVK ZFAND4 TTC22 MSANTD3 CPSF2 CNTNAP5 LSM8 ZC3HAV1L LXN ANKRD10 IPO9 PCOLCE2 MAP3K3
PEMT FBXO36 SNU13 MCOLN1 BLTP3B SGSM3 MTCP1 STX16-NPEPL1 LSM4 CFLAR PIK3AP1 ATG4C GLRX3 RAD17 YTHDF1 SGO1 ATRAID TBC1D13 TBPL1 PCYT1A POC1B NDUFAB1 TKTL1 CCDC150 LRRC30
RFX1 TPST2 RPL6 FZD2 DHX38 RADX CDIPT LACTB2 RPL39 RAP2B OGFR TET3 PRKAB1 RASGEF1C NDUFA5 SOX7 CORO2A MBLAC1 ZNF404 ZNF165 GRAMD2B CHURC1-FNTB IP6K1 TMED3 ZNF205
ANP32E ARMC7 FKBP15 ASCC2 TRIP10 RIOK1 TSR1 RIBC1 EIF2AK1 RINT1 BCL10 RIBC2 CDC42BPA UBFD1 ZRANB2 ESPL1 N4BP2 VMA22 ZNF367 CDAN1 TEX2 CTSB METRNL SMCHD1 HEATR5A
AKAP1 PDPK1 RER1 DIS3L2 KLHDC8B P3H1 AFMID NRG2 SART3 ACVR2B CRYZ TOR1B INPP5J RTTN KCNJ5-AS1 NPHP1 ABLIM2 ZC3H3 RPL36A FAM78A SCRN3 PDRG1 SGTA TNIP1 TYW3
GPR21 ZNF394 ATP6V1A SLC25A44 TBK1 POM121L12 LYSMD3 SUCLG1 VAMP8 BYSL FAM114A2 ERCC6L2 FKRP GTF2H3 NFX1 CACFD1 ASH2L SGCE ZGPAT TBL2 CAMK2N1 UBE2E1 VEGFC AQP11 FCF1
CCDC169 RNF10 GRK7 SPAG7 SNX1 RASA2 TLL2 MFSD6 TMEM37 IMPDH1 TAF6L NFIL3 HSPA5 GFM2 NCAPG NME9 USF1 CDK5RAP2 MTUS1 FHAD1 ORC2 UBE2V2 SPIN2B TSNAXIP1 S100PBP
FIG4 OGFRL1 GTPBP10 ENTPD4 SH2D6 ATM AIFM1 ANKRD50 GUK1 TGFBR1 LYSET JRK PEBP1 CDK5RAP1 TEAD2 SPMIP4 JADE2 REEP6 GPATCH2L FBXO34 MTFP1 PLCG2 SLC71A1 FLT3 LLPH
SNRNP25 AP3S1 STK40 MAGEA3 IGF2BP3 TADA1 N4BP1 TMED10 MAGI3 ANKRD54 ALDH18A1 ZNF213 KRABD4 BIN3 CHMP4B PRPF4 STYK1 SH3BP5 CYB5R4 SCAF1 JAZF1 OLFML2B SAP30L SH3TC2 ZBED11
DHRS1 USP47 AGBL5 SYNGAP1 ITGB3BP ZDHHC13 FAM167A CORO1C OSBPL5 NT5M HINT3 DTL JMJD4 SEPTIN9 EIF5A2 POC5 IGHV3OR15-7 UBTF SNRNP200 ITGB1 CDCP1 DCAF16 SFT2D2 FAM111A FBXO45
PFKP SHISA2 VIM SRR H2BC1 MORN5 HLCS ADNP2 NAPEPLD BCL11B CTF1 JPH2 CNNM4 XRRA1 BAP1 HARS1 ALKBH4 RNF167 MED16 GYS1 PRKRIP1 TMPPE USP37 KSR1 TTC4
SCARA3 RPL13 NDST2 HDDC2 SCNM1 TCERG1 CCDC85A CAMKK1 APRT NBR1 L3HYPDH PEF1 ARHGEF4 D2HGDH TSSK1B ODC1 LSM2 GTPBP2 CELSR2 COA8 NTHL1 H2AC7 VPS37A MRPS23 UBXN8
PET117 DNM1L NR2C2 FBXL20 CABP1 ECI2 HNRNPH2 FAM76A SEPTIN1 CHKB SMIM8 RPRD1A WWP1 VANGL1 VRTN LASP1 SLCO3A1 NXNL2 CTIF BPTF PKM LHPP FAM53C CEP135 KNOP1
PCSK4 MYL6 NUDT18 HAUS7 ITPR1 RNF166 FAM3C ZNF862 SAMD12 LMF2 ANKRD18A AKR7A2 CLBA1 ACBD5 CRAT RSBN1L HEMK2 C16orf95 ZNF117 UAP1L1 ZCCHC17 EMC3 FAM20C SZT2 HESX1
NME7 SMPDL3A XPO6 FZD1 DSC3 SP3 DNM1 TRIM52 TMEM68 SNX4 LMTK3 PSMA5 EIF6 RNF7 GOLGA5 CD55 KSR2 DIPK1A GCH1 HPRT1 SLC41A1 LANCL2 ABHD5 CATSPERG EIF3B
TIGD6 SMAD6 GPR176 ABCC3 MYL12B ARL13B FASTKD3 NF1 CD99L2 MAOA DTNB HMGB2 GNA11 RNF214 LLGL2 CDC42EP4 ZMAT3 RAC3 ZNF35 H2BC21 CCDC97 USP6NL SEM1 EIF3J TMC7
TTI1 BIVM-ERCC5 DNAJC27 PTPMT1 ZNF319 ERI3 UBE2A RAB11FIP2 EPB41 SAXO1 ANKDD1B SNX21 ERO1B SH2D3C LRRC42 ZNF335 HPS6 MTG2 ANAPC2 RNF8 HSPBAP1 C15orf61 CDT1 ARFRP1 RPN2
MRPS16 ANAPC7 S1PR5 CAND1 TRDMT1 CDH8 TMX3 BCAT2 RAB2A CLTCL1 B4GALNT1 COX16 CHEK2 BFAR HNRNPUL2 AGBL2 EEF1G UBE2D2 TMEM230 HSBP1 POLR1G PAAT GRAMD1A ZNF230 WDHD1
RHOB SLIT2 FAM120B TTF1 SPSB3 TMEM160 RERE TANC1 PACS2 SNX25 DMAC2 FER CFAP70 TOB1 HADHA ARMH4 ALDH2 BMPR1A ACOX1 NIPSNAP1 CATSPERE ZNF846 SPATA1 SMARCC1 C8orf44
ZIK1 CCND3 HNRNPD CCDC7 HSP90AB1 METTL8 PRPF18 CINP RIPOR1 GPANK1 HOXA1 DLST GZF1 ZNF587B ABCF1 MCU CCDC71 TFRC HEATR6 UBA6 RBBP4 CUX1 ZBTB21 SYNGR4 CPS1
KLF6 ITGAV ZNF616 SLC66A1 KHDRBS2 VPS36 SYT17 KCTD9 ANXA11 HSPB8 RCC1 C11orf98 FAABTP GLTP TROAP OIP5 MAP4K5 ZNF395 INTS6 RRP1B CIT NANS FIGNL1 MOCS3 CACTIN
SMARCA4 ZNF680 ZMAT5 HNF4G EIF4H TAF3 SVBP NUP188 MYPOP PPA2 SLC8B1 ZFP30 JADE1 TLCD3B MLLT1 FANCA EHD4 DAP UBE2D1 PHGDH NR1H2 C4orf46 GRINA SDHAF4 HECA
USP18 ZNF839 PIK3R1 ST14 BRSK2 RAPGEF2 DNAJC7 MRPL34 COPS3 ZXDC COPA SEL1L KCTD7 USP22 HIGD2A ARMCX4 ATXN7L1 ZNF774 NME6 CBR1 FUNDC1 STK11IP ROR1 UCHL5 SREBF1
MECP2 TMEM63B DLX2 ATR COL27A1 SMC1A CARS1 EP400 MAPK14 GDF11 RASA1 PPP1R9A CHKB-CPT1B ACBD4 H2AC21 OTX1 SIL1 NOL4L PTPN2 SCARB2 NR2C1 E2F2 ADRM1 CDKN2AIP ANLN
MRPS6 KRTAP10-5 SLC15A4 FAM216A ZFAND5 NUP93 IL23A C11orf97 TINF2 AP1AR RPS2 TMEM175 MSL2 MRPL16 TKFC ZC3H7B SNRPE UBR2 RUNDC3A SANBR ZNF787 GRHL1 CCDC124 CYB561 PITPNM1
ZNF346 ASPHD1 GDPD1 FBXO24 ACO2 SEC61A1 SNUPN AOAH HS3ST1 PRRG4 CDCA3 CNOT6L CD81 ZFAT EI24 TK1 ZNF322 SCN4B ZNF789 OSER1 ABHD18 CYP2F1 UBE2Q2 PRKACB IFT22
ALDH4A1 GPATCH2 RPL36AL SNX8 DOLPP1 SCFD2 TP53TG5 ATP5PD SLCO4C1 GGCX NCAPG2 SLC60A2 DDX59 UBE3C NPY2R MRGBP KANK1 MPLKIP ANAPC1 WWOX SEC22A DYRK2 AHCTF1 LCP1 FAM171B
LPCAT1 PINX1 VASH2 CHRNA5 GEMIN2 CDC50A ZNF821 HSPA14 NFKB2 ARPC5L ING4 TLCD5 SLIRP-OT1 PPP4R1 DTNBP1 FZD4 NOC4L MALSU1 HMGCLL1 FOXQ1 SPTLC1 MMD MAT2A GNB5 RAD1
ATG5 UBE3B SERPINB6 SH3BP5L IFNAR1 GATB SNAPIN RBKS RNF6 TM9SF2 DSE SEMA5B BRCA1 TLN2 SLC67A2 ATXN7L3B ADORA2B ZNF646 CPSF3 OGFOD1 EVC ADCY7 BEND3 ATF4 ILF2
UPF3A UNC119 RPS6KA4 KIF22 BIN1 PFN1 DEPDC1B ZBTB41 NEU1 POLH EMP3 AGO1 FAT4 MNAT1 CCDC71L EML3 WDR82 MFAP3L RPS5 SEMA3C WLS MTARC1 AGL ZNF678 RCOR1
MTHFSD B4GAT1 TNNC2 SIPA1L1 KLHL11 OCEL1 ALYREF MRPS22 FAM237B SLC25A1 CCDC102A ANKRD46 GINS4 TST MINDY4 GABPA AP1S2 ZSWIM3 RSPH3 NCOR2 ACER3 PDCD2 MRS2 LRRC23 GLG1
TOB2 PLEKHJ1 APLP2 TLK1 PLOD3 FNIP2 DEF8 MARF1 CXADR RUSC1 VPS26B NDN ACSL1 LAMTOR4 EDARADD EPHA1 KDELR1 BAG4 AGPAT2 DDHD2 HMCES KDM5A PPP2R5D DRAM2 GATAD2B
NUP98 ELOF1 NCK2 DEK SMCO4 CFAP69 CNTRL CNIH2 MRPL51 NRDE2 CCSAP SERP1 RO60 OCC1 PSME3IP1 PPCS MAMSTR CDV3 OSBPL7 CDC34 ARRDC2 TMEM69 ZNF136 WFDC5 GOLGA1
PDLIM7 YWHAZ ZNF703 LPCAT4 FHIP1A TMEM177 SLC36A1 LACC1 TP53I13 CHMP1B ATP5IF1 NEIL1 IMP4 PM20D2 EGLN1 MCCC1 ZDHHC8 SLC25A23 PORCN SLC20A1 RRAGB MAGIX PDZD11 KIF2A MIS18BP1
TRAPPC2 TMEM60 TNFRSF11A MISP3 SAR1B MRPS12 ZNF670 FBXO7 CDCA2 CTNND1 PLEKHG2 DUT PPP1R3D EPN2 HPS4 GLIPR1L2 TBC1D31 ZNF480 AP2A2 PFDN4 H1-4 RAP1B ASPH BUB3 RABL2B
RRS1 CRTC1 ADM PCCB HOMER3 STIL OR2M4 ZC3H11D PSEN2 GAREM1 TTC38 GTPBP3 CTH CCDC51 GNB1 ASB1 TBP MED19 PHLDB1 CALM2 WDFY2 NUTM1 CTDSP2 CABYR RAB3GAP2
HDAC6 LTV1 PENK MEMO1 EMC10 LRRIQ3 LRRC8C TRAIP SLC2A6 IER2 GTF3C1 ETFB DUSP12 RAB24 VLDLR GALNT2 MIEN1 MGST2 GARNL3 CFAP61 OLFM3 CLDND1 B3GNT5 IKZF5 BRAT1
SERINC2 APPBP2 ACP2 NOL6 KBTBD8 GAB1 KIF1C TMEM185B PDE2A MBIP CENATAC KAT7 TSN STMP1 AGBL1 AK6 ZNF503 TNFAIP1 EFR3A IQCF1 RAB40B LRGUK PTPRJ SEPTIN6 PLXNB1
GTF3C3 ABCD3 FOXN3 HIGD1A COBLL1 SLC30A9 KCNC3 NUP210 MYO3A PDE5A H2BC4 FAM120AOS BIVM MRPS17 FLOT2 NEMF JOSD2 CHCHD6 PALM2AKAP2 ZNF223 AMDHD2 HK1 CPEB2 NSUN6 ZNF585B
PHF6 CD58 NEURL1 CUL7 LRRC72 MOB3A TBL3 WHRN TNS2 FAN1 TUBB PPP3CC HS3ST3A1 PLEKHG5 SSRP1 NBPF11 TRA2A NARS2 RSAD1 WSB1 MTTP CCDC163 ZNF641 HOMEZ NUDT12
SLC25A39 WDR25 NSL1 PPT1 TAFA2 AP4S1 NRF1 GGACT BTN3A1 MARCHF4 ATP5F1D NBN UMAD1 SH3RF2 AGFG2 IRGQ SNRPG LTBP4 TUSC2 SEC11A C1orf21 NPAS3 LRCH4 AIFM2 UBE2F-SCLY
CAMK2G ZNF487 OLFM2 THTPA VAMP7 P2RX4 ASB3 UQCC5 CKLF PPFIBP2 WDFY1 LPAR2 CD3D HHAT H2BC5 ABHD6 CRYBG1 SOCS1 MTMR2 TOP2A KIFC2 CPEB3 NUP107 TEX38 CFAP97D1
STX16 CDCA7 GABARAPL2 SLC4A1 ITPKC FKBP8 PPP2R5E NDUFB3 ELF1 CTNS ANKRD31 S100A6 DCXR BTF3 PHF23 STMN1 ZNF502 ARHGAP22 TWNK GPALPP1 STARD6 FLOT1 DDX41 OR3A2 NEDD4
COL13A1 GGCT HES4 NAF1 ATPAF2 ARFIP1 NFYA SLC12A4 RRP1 ZNF540 LYRM4 COMMD6 LSM6 HILPDA JUN NSMCE1 NUCB2 DRC9 MARK1 SLC35H1 H2BC15 STK11 KMT2C GPR161 PWWP2B
NTNG1 DMTN TSNAX FAM204A IL12B QSOX1 ZNF618 ZNF563 GSE1 PPP1R12B APPL2 SMG5 SLC49A4 PPP2R5C POLR2D LIN7C BORCS7 LCMT1 TOMM70 FUNDC2 USP8 SPATS1 TMX4 C1orf74 HTATIP2
